Organism: Homo sapiens
Source: miRecords validated targets

Validated targets (3):
- CREB1 (cAMP responsive element binding protein 1): PMID 19258499
- MYC (MYC proto-oncogene, bHLH transcription factor): PMID 20212154
- VEGFA (vascular endothelial growth factor A): PMID 18320040

microRNA: hsa-miR-34b*
